GO term: beta-lactamase activity
Species: Caenorhabditis elegans
Database: Gene Ontology annotations
Description: Catalysis of the reaction: a beta-lactam + H2O = a substituted beta-amino acid.
Identifier: GO:0008800
Parent terms: is a hydrolase activity, acting on carbon-nitrogen (but not peptide) bonds, in cyclic amides
Aspect: molecular function
Evidence codes: IEA electronic annotation

Genes annotated directly (1):
- mrt-1 (5' exonuclease Apollo): enables, IEA
